# Micropapillary Carcinoma

Organism: Homo sapiens
Source: Harmonizome dataset DisGeNET Gene-Disease Associations
Set type: disease
Association: gene-disease associations curated from genetic association studies
Measurement: genetic association by data aggregation from genome-wide association and other genetic association studies

Genes (28):
- SLC1A5 (solute carrier family 1 member 5)
- CXCL12 (C-X-C motif chemokine ligand 12)
- JAG1 (jagged canonical Notch ligand 1)
- SLC1A4 (solute carrier family 1 member 4)
- BRAF (B-Raf proto-oncogene, serine/threonine kinase)
- MYC (MYC proto-oncogene, bHLH transcription factor)
- SULT4A1 (sulfotransferase family 4A member 1)
- TP53 (tumor protein p53)
- CDK12 (cyclin dependent kinase 12)
- ZEB2 (zinc finger E-box binding homeobox 2)
- MME (membrane metalloendopeptidase)
- SLC2A1 (solute carrier family 2 member 1)
- SLC38A1 (solute carrier family 38 member 1)
- MUC1 (mucin 1, cell surface associated)
- KRT14 (keratin 14)
- ETFA (electron transfer flavoprotein subunit alpha)
- KRT7 (keratin 7)
- LAT (linker for activation of T cells)
- ALDH1A1 (aldehyde dehydrogenase 1 family member A1)
- MCAM (melanoma cell adhesion molecule)
- PSCA (prostate stem cell antigen)
- SLC2A2 (solute carrier family 2 member 2)
- LZTS1 (leucine zipper tumor suppressor 1)
- ERBB2 (erb-b2 receptor tyrosine kinase 2)
- FGFR1 (fibroblast growth factor receptor 1)
- SLC7A5 (solute carrier family 7 member 5)
- CXCR4 (C-X-C motif chemokine receptor 4)
- FOXA1 (forkhead box A1)

Link: https://www.disgenet.org/browser/0/1/0/C3472608
